OLIG2 (oligodendrocyte transcription factor 2)
Homo sapiens, ChEA3, GTEx co-expression library

Content: the 300 genes whose expression follows the factor's most closely across GTEx samples

Co-expressed genes (300):
OLIG1, PHACTR3, TNR, LHFPL3, OMG, KLHL32, PLEKHB1, MTURN, SLCO1A2, AMER2, HIPK2, BCAN, LINC00320, SCD5, PCDH9, PRR18, SOX8, GPRC5B, POU3F3, SHTN1, C12orf76, FEZ1, OPALIN, SEPTIN4, PAAF1,
QDPR, TMEM235, NPAS3, C18orf32, FGF1, PLPPR1, GDF1, HMX1, CLIP2, DSCAM, KCNJ10, SPOCK3, ASPHD1, BCAS1, ENOPH1, GPM6B, TMEFF1, FAM181B, NLGN3, TSR2, PHLPP1, PTPRZ1, LINC01608, KIAA0930, CNP,
ADORA1, LINC01630, GOLGA7, SEPTIN7, RAB11FIP4, CSPG5, POU3F2, NTM-AS1, RFTN2, PHYHIPL, MEGF10, PIP4K2A, APLP1, MT3, CTNND2, TSC22D4, MTSS2, GRM3, CDH20, LINC03122, DLL3, PDE6B, DIPK1C, HEPACAM, BAALC,
PEA15, ITPK1, SLAIN1, B3GAT1, TP53INP2, MIR9-1HG, LINC01102, KIF6, GRID1, TMEM151A, NKX6-2, FAM107A, NIPA1, ERMN, METRN, LGI3, TTYH1, TRIM2, PAQR6, PANTR1, SEPTIN8, PCYT1B, MIR9-2HG, CNDP1, AMZ1,
VSTM2B, SLC48A1, LINC01792, VXN, ENHO, LRRC4B, MAP4K4, ANKS1B, CNTN2, TMEM229A, LINC01299, AGAP1, TTYH2, FBXO2, GDF11, KCNIP1, CCP110, LLGL1, PKP4, BDNF-AS, QKI, CERCAM, TPPP, TBCB, GPR37L1,
LINC00486, LINC00237, YWHAE, GNAO1, DSCAML1, CLDND1, PSG8-AS1, NKAIN4, LINC01114, DYNC1LI2, PPP2R2B, CDK19, DBNDD2, FAM219A, MED29, NDRG2, ASIC1, SLC6A1, SOX2, CRB2, CADM2, FAM168A, PSRC1, TULP4, PAIP2B,
GAREM2, GPR37, GMFB, MDGA2, SH3GL3, SLC24A2, LIX1, PEX5L, DCLK2, CACNG7, GPR62, KCNK10, ARHGEF26-AS1, HDDC2, IGIP, NCAM2, GET1, ANKRD40, STMN4, ROM1, SLC25A18, FRMD5, MOG, HDAC11, RAB40B,
C10orf90, GRIK4, LPAR1, PSD2, TMEM144, LUZP2, SHISA7, HCN2, ADARB2, MMD2, RNF220, PAQR8, PRTFDC1, TMEFF2, OBI1-AS1, WDFY3-AS2, DNER, DPYSL2, ELFN2, TCEAL7, ARNT2, PPP2R2C, C1orf122, KBTBD11, PCDH15,
IL17D, SEC14L5, ACBD5, NORAD, SLITRK2, COLGALT2, ADAP1, FAM171A1, NR4A2, NACAD, COL20A1, SYT11, NKAIN2, MLC1, APC2, AIFM3, CACNG4, RAP2A, DTNA, GABRG1, PPP2CB, FXYD7, WASF3, MARCKSL1, KLHL2,
FAHD2CP, DEAF1, COPS9, SMIM45, ERBIN, LSAMP, DLG2, LANCL2, HSD11B1L, NDP, C1QL2, HDHD2, GPR85, MAP7, B3GAT2, KIF1A, ADGRB1, FAM171B, CDK2AP1, COBL, NCAM1, LINC01546, DENND5A, SFXN5, MAGI2,
ATG4C, MOBP, USP46, ADCYAP1R1, NTSR2, KIF5C, PLP1, C1QL1, COX6A1, LINC02072, FMNL2, TUBB2B, CPB2-AS1, DBX2, NUDT3, CSAG1, SAP18, CTNNA2, TRIM41, LANCL1, LINC00641, PALM, CCDC88A, ADCY8, CADM4,
LINC02123, ATAT1, HDAC2-AS2, JAKMIP2, MAG, SMOX, STOX1, LHPP, PTPN11, CPNE6, MVB12B, CDIP1, BEX4, NACC2, PTP4A2, ABCA2, EVI5L, RASL10A, CARNS1, PMP2, AQP4, ZBTB8B, TFPT, NIFK-AS1, ZNF428
